Organism: Canis lupus familiaris
Source: Gene Ontology annotations
Aspect: molecular function
Evidence codes: IBA biological aspect of ancestor

Genes annotated directly (2):
- RBM23 (RNA binding motif protein 23): enables, IBA
- RBM39 (RNA binding motif protein 39): enables, IBA

GO term: U1 snRNP binding
Binding to a U1 small nuclear ribonucleoprotein particle.
Identifier: GO:1990446
Parent terms: is a snRNP binding
